# BBSome binding

Organism: Rattus norvegicus
Source: Gene Ontology annotations
Aspect: molecular function
Evidence codes: IBA biological aspect of ancestor; IEA electronic annotation; ISO sequence orthology

Binding to a BBSome complex.

Genes annotated directly (2):
- Iqcb1 (IQ motif containing B1): enables, IEA; ISO
- Dzip1 (DAZ interacting zinc finger protein 1): enables, IBA; IEA; ISO

Identifier: GO:0062063
Parent terms: is a protein-containing complex binding
